Failure to thrive secondary to recurrent infections
Homo sapiens, Human Phenotype Ontology gene annotations

Insufficient weight gain or inappropriate weight loss for a child, that is attributed to an endogenous recurrent infections.

Identifier: HP:0008866
Synonyms: Faltering weight secondary to recurrent infections; Weight faltering secondary to recurrent infections
Parent terms: is a Failure to thrive

Genes with this phenotype in their diseases (6):
- CD247 (CD247 molecule): T-B+NK+ severe combined immunodeficiency due to CD3delta/CD3epsilon/CD3zeta deficiency (ORPHA:169160, frequent)
- RAG1 (recombination activating 1): severe combined immunodeficiency, autosomal recessive, T cell-negative, B cell-negative, NK cell-positive (OMIM:601457)
- RAG2 (recombination activating 2): severe combined immunodeficiency, autosomal recessive, T cell-negative, B cell-negative, NK cell-positive (OMIM:601457)
- CD3E (CD3 epsilon subunit of T-cell receptor complex): T-B+NK+ severe combined immunodeficiency due to CD3delta/CD3epsilon/CD3zeta deficiency (ORPHA:169160, frequent)
- IL7R (interleukin 7 receptor): immunodeficiency 104 (OMIM:608971)
- CD3D (CD3 delta subunit of T-cell receptor complex): T-B+NK+ severe combined immunodeficiency due to CD3delta/CD3epsilon/CD3zeta deficiency (ORPHA:169160, frequent)
